Relations of Homo sapiens RSPH3 in MSigDB transcription factor motif sets, through Pathway Commons

RSPH3 has its expression controlled by SP1.